Organism: Homo sapiens
Source: Rat Genome Database disease ontology annotations
Evidence codes: IAGP association of genotype and phenotype

Genes annotated directly (1):
- ASXL1 (ASXL transcriptional regulator 1): disease progression, IAGP PMID:24465546

Disease: SM-AHNMD
Identifier: DOID:4797
Synonyms: systemic mastocytosis with associated clonal haematological non-mast cell lineage disease; systemic mastocytosis with associated clonal, hematologic non-mast-cell lineage disease
Parent terms: is a systemic mastocytosis
